Cell type: Cancer cell, Skin, Cutaneous Squamous Cell Carcinoma
Species: Homo sapiens
Database: CellMarker 2.0
Cell Ontology: CL:0001064
Papers: The CD200-CD200R Axis Promotes Squamous Cell Carcinoma Metastasis via Regulation of Cathepsin K. Cancer research 2021 (PMID 34183355)
Tissue: Skin
Condition: Cutaneous Squamous Cell Carcinoma

Marker genes (1):
- KRT14 (keratin 14): experiment (PMID 34183355)
